Organism: Homo sapiens
Source: miEAA, GO Annotations indirect mature

microRNAs (91):
- hsa-miR-7977
- hsa-miR-3160-3p
- hsa-miR-665
- hsa-miR-1238-3p
- hsa-miR-186-5p
- hsa-miR-558
- hsa-miR-556-3p
- hsa-miR-6739-5p
- hsa-miR-124-3p
- hsa-miR-3065-5p
- hsa-miR-219b-3p
- hsa-miR-3612
- hsa-miR-4257
- hsa-miR-4768-3p
- hsa-miR-650
- hsa-miR-4756-5p
- hsa-miR-6736-3p
- hsa-miR-769-3p
- hsa-miR-4267
- hsa-miR-6811-3p
- hsa-miR-4494
- hsa-miR-6807-5p
- hsa-miR-214-5p
- hsa-miR-6754-5p
- hsa-miR-6500-3p
- hsa-miR-6733-5p
- hsa-miR-611
- hsa-miR-3614-5p
- hsa-miR-550a-3-5p
- hsa-miR-3153
- hsa-miR-302f
- hsa-miR-1910-3p
- hsa-miR-218-5p
- hsa-miR-6767-3p
- hsa-miR-2467-3p
- hsa-miR-6516-5p
- hsa-miR-30c-5p
- hsa-miR-1271-3p
- hsa-miR-6134
- hsa-miR-1321
- hsa-miR-27a-5p
- hsa-miR-6808-5p
- hsa-miR-744-5p
- hsa-miR-4728-5p
- hsa-miR-34b-3p
- hsa-miR-5004-5p
- hsa-miR-1827
- hsa-miR-6893-5p
- hsa-miR-4668-5p
- hsa-miR-4739
- hsa-miR-4722-5p
- hsa-miR-6511a-5p
- hsa-miR-7-2-3p
- hsa-miR-550a-5p
- hsa-miR-4270
- hsa-miR-3117-3p
- hsa-miR-6499-3p
- hsa-miR-7160-5p
- hsa-miR-6883-5p
- hsa-miR-3131
- hsa-miR-17-3p
- hsa-miR-5186
- hsa-miR-26b-5p
- hsa-miR-1247-3p
- hsa-miR-659-3p
- hsa-miR-6746-5p
- hsa-miR-4268
- hsa-miR-4742-3p
- hsa-miR-541-3p
- hsa-miR-6877-5p
- hsa-miR-7706
- hsa-miR-7-1-3p
- hsa-miR-4487
- hsa-miR-6086
- hsa-miR-654-5p
- hsa-miR-4327
- hsa-miR-377-5p
- hsa-miR-6514-3p
- hsa-miR-149-3p
- hsa-miR-564
- hsa-miR-670-3p
- hsa-miR-29b-2-5p
- hsa-miR-4649-3p
- hsa-miR-940
- hsa-miR-6785-5p
- hsa-miR-6771-5p
- hsa-miR-4441
- hsa-miR-455-3p
- hsa-miR-496
- hsa-miR-375-3p
- hsa-miR-1197

microRNA set: snRNA transcription by RNA polymerase III (GO:0042796)
